# microtubule associated complex

Organism: Dictyostelium discoideum
Source: Gene Ontology annotations
Aspect: cellular component
Evidence codes: IEA electronic annotation

Any multimeric complex connected to a microtubule.

Genes annotated directly (2):
- dlcB (cytoplasmic dynein light chain): part of, IEA
- lis1 (WD40 repeat-containing protein): part of, IEA

Further genes annotated to more specific terms (24):
dynE, arpA, kif12, kif1, kif9, dhcA, kif8, kif2, kif3, dlcC, dync1li1, aurK, kif11, dynD, icpA, dynB, nudE, dynC, dicA, dlcA, kif7, arpH, kif10, dynF

Identifier: GO:0005875
Parent terms: is a protein-containing complex; part of microtubule cytoskeleton
Child terms with annotated genes: dynactin complex (7); kinesin complex (10); dynein complex (6); chromosome passenger complex (2)
